Organism: Homo sapiens
Source: Probes & Drugs

Targets (4):
- OPRD1 (opioid receptor delta 1): cellular pActivity 5.03
- OPRK1 (opioid receptor kappa 1): cellular pActivity 5.57
- OPRL1 (opioid related nociceptin receptor 1): cellular pActivity 7.28
- OPRM1 (opioid receptor mu 1): cellular pActivity 5.43

Compound: PD182312
